Transcription factor: GATA1 (GATA binding protein 1)
Species: Homo sapiens
Database: TransmiR v3, ChIP-seq

Level 1: binding at a predicted promoter (490):
hsa-let-7a-2, hsa-let-7c, hsa-mir-100, hsa-mir-101-1, hsa-mir-10392, hsa-mir-10393, hsa-mir-10394, hsa-mir-10395, hsa-mir-10396a, hsa-mir-10396b, hsa-mir-10397, hsa-mir-10398, hsa-mir-10399, hsa-mir-103b-2, hsa-mir-10400, hsa-mir-10401, hsa-mir-10522, hsa-mir-10523, hsa-mir-10525, hsa-mir-10526, hsa-mir-107, hsa-mir-10a, hsa-mir-11399, hsa-mir-11400, hsa-mir-11401,
hsa-mir-1178, hsa-mir-1179, hsa-mir-1182, hsa-mir-1184-1, hsa-mir-1200, hsa-mir-1205, hsa-mir-1206, hsa-mir-1207, hsa-mir-12115, hsa-mir-12119, hsa-mir-12121, hsa-mir-12122, hsa-mir-12125, hsa-mir-12126, hsa-mir-12127, hsa-mir-12128, hsa-mir-12130, hsa-mir-12131, hsa-mir-12132, hsa-mir-12133, hsa-mir-12135, hsa-mir-12136, hsa-mir-1224, hsa-mir-1225, hsa-mir-1228,
hsa-mir-1233-1, hsa-mir-1233-2, hsa-mir-1234, hsa-mir-1237, hsa-mir-124-1, hsa-mir-124-3, hsa-mir-1244-2, hsa-mir-1249, hsa-mir-1252, hsa-mir-125b-1, hsa-mir-125b-2, hsa-mir-1260b, hsa-mir-1271, hsa-mir-1273h, hsa-mir-128-1, hsa-mir-1282, hsa-mir-1284, hsa-mir-129-1, hsa-mir-129-2, hsa-mir-1293, hsa-mir-1296, hsa-mir-1301, hsa-mir-1302-10, hsa-mir-1302-2, hsa-mir-1302-3,
hsa-mir-130a, hsa-mir-135b, hsa-mir-142, hsa-mir-144, hsa-mir-146b, hsa-mir-1470, hsa-mir-1538, hsa-mir-15a, hsa-mir-16-1, hsa-mir-181a-2, hsa-mir-181b-2, hsa-mir-182, hsa-mir-184, hsa-mir-1843, hsa-mir-188, hsa-mir-1913, hsa-mir-1915, hsa-mir-192, hsa-mir-193b, hsa-mir-194-2, hsa-mir-195, hsa-mir-197, hsa-mir-1976, hsa-mir-198, hsa-mir-199a-1,
hsa-mir-199b, hsa-mir-200a, hsa-mir-200b, hsa-mir-202, hsa-mir-211, hsa-mir-219a-1, hsa-mir-2355, hsa-mir-23a, hsa-mir-23b, hsa-mir-24-1, hsa-mir-24-2, hsa-mir-26b, hsa-mir-27a, hsa-mir-27b, hsa-mir-2861, hsa-mir-296, hsa-mir-298, hsa-mir-29b-2, hsa-mir-29c, hsa-mir-3085, hsa-mir-31, hsa-mir-3116-2, hsa-mir-3120, hsa-mir-3124, hsa-mir-3132,
hsa-mir-3134, hsa-mir-3135a, hsa-mir-3137, hsa-mir-3143, hsa-mir-3150b, hsa-mir-3154, hsa-mir-3155b, hsa-mir-3158-2, hsa-mir-3160-1, hsa-mir-3160-2, hsa-mir-3166, hsa-mir-3177, hsa-mir-3178, hsa-mir-3179-1, hsa-mir-3179-2, hsa-mir-3179-3, hsa-mir-3179-4, hsa-mir-3180-1, hsa-mir-3180-2, hsa-mir-3180-3, hsa-mir-3180-4, hsa-mir-3180-5, hsa-mir-3181, hsa-mir-3188, hsa-mir-3189,
hsa-mir-3190, hsa-mir-3191, hsa-mir-3193, hsa-mir-3194, hsa-mir-3198-1, hsa-mir-3199-1, hsa-mir-3200, hsa-mir-3202-1, hsa-mir-3202-2, hsa-mir-320c-2, hsa-mir-320e, hsa-mir-326, hsa-mir-330, hsa-mir-335, hsa-mir-345, hsa-mir-34a, hsa-mir-3613, hsa-mir-3615, hsa-mir-3619, hsa-mir-362, hsa-mir-3646, hsa-mir-3648-1, hsa-mir-3648-2, hsa-mir-3649, hsa-mir-3650,
hsa-mir-3658, hsa-mir-3659, hsa-mir-365a, hsa-mir-3661, hsa-mir-3665, hsa-mir-3670-1, hsa-mir-3670-2, hsa-mir-3670-3, hsa-mir-3670-4, hsa-mir-3671, hsa-mir-3674, hsa-mir-3675, hsa-mir-3678, hsa-mir-3679, hsa-mir-3680-2, hsa-mir-3692, hsa-mir-374a, hsa-mir-374b, hsa-mir-378a, hsa-mir-378i, hsa-mir-3909, hsa-mir-3913-1, hsa-mir-3913-2, hsa-mir-3921, hsa-mir-3926-1,
hsa-mir-3927, hsa-mir-3929, hsa-mir-3945, hsa-mir-3960, hsa-mir-3975, hsa-mir-421, hsa-mir-4252, hsa-mir-4254, hsa-mir-4256, hsa-mir-4258, hsa-mir-4259, hsa-mir-4276, hsa-mir-4278, hsa-mir-4280, hsa-mir-4282, hsa-mir-4286, hsa-mir-4287, hsa-mir-4289, hsa-mir-429, hsa-mir-4296, hsa-mir-4302, hsa-mir-4303, hsa-mir-4308, hsa-mir-4312, hsa-mir-4314,
hsa-mir-4316, hsa-mir-4319, hsa-mir-4322, hsa-mir-4326, hsa-mir-4420, hsa-mir-4432, hsa-mir-4435-1, hsa-mir-4435-2, hsa-mir-4437, hsa-mir-4442, hsa-mir-4466, hsa-mir-4469, hsa-mir-4470, hsa-mir-4472-2, hsa-mir-4473, hsa-mir-4474, hsa-mir-4477a, hsa-mir-4479, hsa-mir-4484, hsa-mir-4487, hsa-mir-4488, hsa-mir-4492, hsa-mir-4501, hsa-mir-4505, hsa-mir-4508,
hsa-mir-4513, hsa-mir-4514, hsa-mir-4519, hsa-mir-451a, hsa-mir-451b, hsa-mir-4520-2, hsa-mir-4521, hsa-mir-4525, hsa-mir-4526, hsa-mir-4530, hsa-mir-4632, hsa-mir-4633, hsa-mir-4638, hsa-mir-4640, hsa-mir-4645, hsa-mir-4648, hsa-mir-4658, hsa-mir-4659b, hsa-mir-4660, hsa-mir-4665, hsa-mir-4666a, hsa-mir-4667, hsa-mir-4668, hsa-mir-4669, hsa-mir-4672,
hsa-mir-4674, hsa-mir-4678, hsa-mir-4679-1, hsa-mir-4679-2, hsa-mir-4681, hsa-mir-4683, hsa-mir-4691, hsa-mir-4697, hsa-mir-4703, hsa-mir-4708, hsa-mir-4709, hsa-mir-4710, hsa-mir-4712, hsa-mir-4713, hsa-mir-4716, hsa-mir-4728, hsa-mir-4729, hsa-mir-4732, hsa-mir-4736, hsa-mir-4737, hsa-mir-4739, hsa-mir-4746, hsa-mir-4750, hsa-mir-4753, hsa-mir-4754,
hsa-mir-4757, hsa-mir-4758, hsa-mir-4762, hsa-mir-4765, hsa-mir-4767, hsa-mir-4772, hsa-mir-4773-2, hsa-mir-4775, hsa-mir-4777, hsa-mir-4784, hsa-mir-4797, hsa-mir-4802, hsa-mir-483, hsa-mir-497, hsa-mir-5000, hsa-mir-5002, hsa-mir-5003, hsa-mir-5004, hsa-mir-500a, hsa-mir-500b, hsa-mir-501, hsa-mir-502, hsa-mir-505, hsa-mir-5087, hsa-mir-5093,
hsa-mir-5186, hsa-mir-5188, hsa-mir-5189, hsa-mir-5190, hsa-mir-5192, hsa-mir-5194, hsa-mir-532, hsa-mir-545, hsa-mir-548aa-2, hsa-mir-548ac, hsa-mir-548an, hsa-mir-548aq, hsa-mir-548c, hsa-mir-548d-2, hsa-mir-548f-1, hsa-mir-548f-3, hsa-mir-548n, hsa-mir-548o, hsa-mir-548s, hsa-mir-548v, hsa-mir-548z, hsa-mir-550b-1, hsa-mir-551a, hsa-mir-555, hsa-mir-557,
hsa-mir-5581, hsa-mir-5586, hsa-mir-562, hsa-mir-563, hsa-mir-564, hsa-mir-568, hsa-mir-5684, hsa-mir-5688, hsa-mir-5692c-2, hsa-mir-5693, hsa-mir-5696, hsa-mir-570, hsa-mir-5703, hsa-mir-5704, hsa-mir-5708, hsa-mir-5787, hsa-mir-592, hsa-mir-601, hsa-mir-606, hsa-mir-6068, hsa-mir-6069, hsa-mir-6077, hsa-mir-608, hsa-mir-6081, hsa-mir-6083,
hsa-mir-610, hsa-mir-6124, hsa-mir-6126, hsa-mir-6129, hsa-mir-613, hsa-mir-6132, hsa-mir-621, hsa-mir-626, hsa-mir-628, hsa-mir-639, hsa-mir-642b, hsa-mir-646, hsa-mir-649, hsa-mir-6505, hsa-mir-6509, hsa-mir-6510, hsa-mir-6511a-2, hsa-mir-6512, hsa-mir-6529, hsa-mir-660, hsa-mir-661, hsa-mir-663a, hsa-mir-670, hsa-mir-671, hsa-mir-6724-1,
hsa-mir-6724-2, hsa-mir-6724-3, hsa-mir-6724-4, hsa-mir-6726, hsa-mir-6752, hsa-mir-6753, hsa-mir-6754, hsa-mir-6756, hsa-mir-6757, hsa-mir-6761, hsa-mir-6764, hsa-mir-6767, hsa-mir-6770-2, hsa-mir-6771, hsa-mir-6773, hsa-mir-6778, hsa-mir-6780a, hsa-mir-6782, hsa-mir-6784, hsa-mir-6792, hsa-mir-6795, hsa-mir-6796, hsa-mir-6809, hsa-mir-6810, hsa-mir-6811,
hsa-mir-6813, hsa-mir-6814, hsa-mir-6821, hsa-mir-6829, hsa-mir-6836, hsa-mir-6838, hsa-mir-6842, hsa-mir-6843, hsa-mir-6845, hsa-mir-6852, hsa-mir-6853, hsa-mir-6859-2, hsa-mir-6860, hsa-mir-6861, hsa-mir-6863, hsa-mir-6867, hsa-mir-6868, hsa-mir-6869, hsa-mir-6870, hsa-mir-6872, hsa-mir-6877, hsa-mir-6879, hsa-mir-6880, hsa-mir-6881, hsa-mir-6887,
hsa-mir-7-2, hsa-mir-7107, hsa-mir-7112, hsa-mir-7113, hsa-mir-7150, hsa-mir-7152, hsa-mir-7153, hsa-mir-7157, hsa-mir-7159, hsa-mir-718, hsa-mir-759, hsa-mir-760, hsa-mir-7706, hsa-mir-7844, hsa-mir-7845, hsa-mir-7846, hsa-mir-7848, hsa-mir-7849, hsa-mir-7850, hsa-mir-7852, hsa-mir-8057, hsa-mir-8076, hsa-mir-8078, hsa-mir-8085, hsa-mir-8089,
hsa-mir-9-1, hsa-mir-9-2, hsa-mir-9-3, hsa-mir-921, hsa-mir-92b, hsa-mir-934, hsa-mir-941-1, hsa-mir-941-2, hsa-mir-941-3, hsa-mir-941-4, hsa-mir-941-5, hsa-mir-9851, hsa-mir-9898, hsa-mir-9903, hsa-mir-99a

Level 2: binding at a promoter supported by high-throughput data (519):
hsa-let-7a-1, hsa-let-7a-3, hsa-let-7b, hsa-let-7d, hsa-let-7f-1, hsa-let-7g, hsa-let-7i, hsa-mir-101-2, hsa-mir-103a-1, hsa-mir-103a-2, hsa-mir-106b, hsa-mir-1180, hsa-mir-1181, hsa-mir-1183, hsa-mir-1204, hsa-mir-1226, hsa-mir-1227, hsa-mir-1229, hsa-mir-1236, hsa-mir-1238, hsa-mir-1244-1, hsa-mir-1248, hsa-mir-1253, hsa-mir-1254-1, hsa-mir-1255b-2,
hsa-mir-1256, hsa-mir-126, hsa-mir-1266, hsa-mir-1267, hsa-mir-1268b, hsa-mir-1273c, hsa-mir-1273d, hsa-mir-1278, hsa-mir-1281, hsa-mir-1285-1, hsa-mir-1286, hsa-mir-1287, hsa-mir-1288, hsa-mir-1289-1, hsa-mir-1290, hsa-mir-1291, hsa-mir-1292, hsa-mir-1294, hsa-mir-1302-11, hsa-mir-1302-5, hsa-mir-1303, hsa-mir-1304, hsa-mir-1306, hsa-mir-1307, hsa-mir-130b,
hsa-mir-132, hsa-mir-1322, hsa-mir-1343, hsa-mir-140, hsa-mir-141, hsa-mir-148b, hsa-mir-151a, hsa-mir-1539, hsa-mir-15b, hsa-mir-16-2, hsa-mir-17, hsa-mir-181c, hsa-mir-181d, hsa-mir-1825, hsa-mir-185, hsa-mir-186, hsa-mir-18a, hsa-mir-1908, hsa-mir-1909, hsa-mir-191, hsa-mir-1914, hsa-mir-193a, hsa-mir-194-1, hsa-mir-19a, hsa-mir-19b-1,
hsa-mir-200c, hsa-mir-20a, hsa-mir-21, hsa-mir-210, hsa-mir-2110, hsa-mir-2116, hsa-mir-212, hsa-mir-215, hsa-mir-218-2, hsa-mir-22, hsa-mir-223, hsa-mir-2278, hsa-mir-23c, hsa-mir-2467, hsa-mir-25, hsa-mir-26a-2, hsa-mir-28, hsa-mir-2909, hsa-mir-301a, hsa-mir-301b, hsa-mir-3064, hsa-mir-30b, hsa-mir-30c-1, hsa-mir-30d, hsa-mir-30e,
hsa-mir-3115, hsa-mir-3116-1, hsa-mir-3117, hsa-mir-3121, hsa-mir-3122, hsa-mir-3128, hsa-mir-3130-2, hsa-mir-3133, hsa-mir-3136, hsa-mir-3138, hsa-mir-3140, hsa-mir-3146, hsa-mir-3150a, hsa-mir-3153, hsa-mir-3155a, hsa-mir-3158-1, hsa-mir-3162, hsa-mir-3163, hsa-mir-3164, hsa-mir-3165, hsa-mir-3173, hsa-mir-3175, hsa-mir-3176, hsa-mir-3184, hsa-mir-3192,
hsa-mir-3197, hsa-mir-3198-2, hsa-mir-3199-2, hsa-mir-32, hsa-mir-320a, hsa-mir-320b-2, hsa-mir-324, hsa-mir-339, hsa-mir-33a, hsa-mir-33b, hsa-mir-3605, hsa-mir-3607, hsa-mir-3609, hsa-mir-361, hsa-mir-3610, hsa-mir-3611, hsa-mir-3614, hsa-mir-3618, hsa-mir-3620, hsa-mir-3651, hsa-mir-3652, hsa-mir-3654, hsa-mir-3655, hsa-mir-3656, hsa-mir-3657,
hsa-mir-365b, hsa-mir-3662, hsa-mir-3667, hsa-mir-3677, hsa-mir-3680-1, hsa-mir-3684, hsa-mir-3688-2, hsa-mir-3691, hsa-mir-378d-2, hsa-mir-378j, hsa-mir-3912, hsa-mir-3916, hsa-mir-3917, hsa-mir-3940, hsa-mir-3941, hsa-mir-3942, hsa-mir-423, hsa-mir-425, hsa-mir-4251, hsa-mir-4257, hsa-mir-4263, hsa-mir-4270, hsa-mir-4292, hsa-mir-4295, hsa-mir-4306,
hsa-mir-4310, hsa-mir-4315-1, hsa-mir-4315-2, hsa-mir-4422, hsa-mir-4427, hsa-mir-4434, hsa-mir-4438, hsa-mir-4440, hsa-mir-4441, hsa-mir-4444-1, hsa-mir-4448, hsa-mir-4449, hsa-mir-4452, hsa-mir-4453, hsa-mir-4458, hsa-mir-4459, hsa-mir-4467, hsa-mir-4482, hsa-mir-4485, hsa-mir-4489, hsa-mir-4496, hsa-mir-4498, hsa-mir-4503, hsa-mir-4511, hsa-mir-4512,
hsa-mir-4515, hsa-mir-4517, hsa-mir-4522, hsa-mir-4523, hsa-mir-4529, hsa-mir-4534, hsa-mir-454, hsa-mir-4635, hsa-mir-4639, hsa-mir-4641, hsa-mir-4642, hsa-mir-4644, hsa-mir-4646, hsa-mir-4647, hsa-mir-4651, hsa-mir-4653, hsa-mir-4655, hsa-mir-4657, hsa-mir-4659a, hsa-mir-4663, hsa-mir-4664, hsa-mir-4673, hsa-mir-4676, hsa-mir-4680, hsa-mir-4684,
hsa-mir-4685, hsa-mir-4688, hsa-mir-4690, hsa-mir-4695, hsa-mir-4700, hsa-mir-4701, hsa-mir-4706, hsa-mir-4707, hsa-mir-4720, hsa-mir-4721, hsa-mir-4722, hsa-mir-4723, hsa-mir-4725, hsa-mir-4727, hsa-mir-4730, hsa-mir-4733, hsa-mir-4738, hsa-mir-4741, hsa-mir-4742, hsa-mir-4745, hsa-mir-4747, hsa-mir-4748, hsa-mir-4749, hsa-mir-4751, hsa-mir-4755,
hsa-mir-4761, hsa-mir-4763, hsa-mir-4771-2, hsa-mir-4779, hsa-mir-4781, hsa-mir-4782, hsa-mir-4786, hsa-mir-4793, hsa-mir-4795, hsa-mir-4796, hsa-mir-4800, hsa-mir-4804, hsa-mir-484, hsa-mir-486-1, hsa-mir-491, hsa-mir-4999, hsa-mir-499a, hsa-mir-5001, hsa-mir-5006, hsa-mir-5009, hsa-mir-5010, hsa-mir-5047, hsa-mir-5088, hsa-mir-5089, hsa-mir-5090,
hsa-mir-5091, hsa-mir-5092, hsa-mir-5094, hsa-mir-5096, hsa-mir-5187, hsa-mir-544b, hsa-mir-548a-3, hsa-mir-548ar, hsa-mir-548at, hsa-mir-548au, hsa-mir-548aw, hsa-mir-548d-1, hsa-mir-548e, hsa-mir-548k, hsa-mir-548l, hsa-mir-548o-2, hsa-mir-548p, hsa-mir-548t, hsa-mir-550a-1, hsa-mir-550a-2, hsa-mir-553, hsa-mir-554, hsa-mir-558, hsa-mir-5582, hsa-mir-5584,
hsa-mir-5585, hsa-mir-5587, hsa-mir-559, hsa-mir-561, hsa-mir-5687, hsa-mir-5690, hsa-mir-5692b, hsa-mir-5695, hsa-mir-5697, hsa-mir-5698, hsa-mir-5702, hsa-mir-5706, hsa-mir-571, hsa-mir-574, hsa-mir-576, hsa-mir-579, hsa-mir-580, hsa-mir-581, hsa-mir-583, hsa-mir-584, hsa-mir-585, hsa-mir-586, hsa-mir-589, hsa-mir-590, hsa-mir-591,
hsa-mir-593, hsa-mir-597, hsa-mir-605, hsa-mir-607, hsa-mir-6070, hsa-mir-6073, hsa-mir-6075, hsa-mir-6079, hsa-mir-6084, hsa-mir-609, hsa-mir-611, hsa-mir-612, hsa-mir-6125, hsa-mir-6133, hsa-mir-614, hsa-mir-616, hsa-mir-619, hsa-mir-620, hsa-mir-623, hsa-mir-624, hsa-mir-625, hsa-mir-627, hsa-mir-629, hsa-mir-630, hsa-mir-632,
hsa-mir-635, hsa-mir-636, hsa-mir-637, hsa-mir-638, hsa-mir-640, hsa-mir-641, hsa-mir-643, hsa-mir-644a, hsa-mir-647, hsa-mir-648, hsa-mir-6501, hsa-mir-6502, hsa-mir-6503, hsa-mir-6504, hsa-mir-6506, hsa-mir-6508, hsa-mir-6511a-1, hsa-mir-6511b-1, hsa-mir-6511b-2, hsa-mir-6513, hsa-mir-6514, hsa-mir-6515, hsa-mir-6516, hsa-mir-658, hsa-mir-659,
hsa-mir-664a, hsa-mir-664b, hsa-mir-6719, hsa-mir-6721, hsa-mir-6727, hsa-mir-6728, hsa-mir-6729, hsa-mir-6730, hsa-mir-6732, hsa-mir-6733, hsa-mir-6734, hsa-mir-6735, hsa-mir-6736, hsa-mir-6738, hsa-mir-6739, hsa-mir-6740, hsa-mir-6741, hsa-mir-6742, hsa-mir-6743, hsa-mir-6745, hsa-mir-6747, hsa-mir-6748, hsa-mir-6749, hsa-mir-6750, hsa-mir-6751,
hsa-mir-6755, hsa-mir-6758, hsa-mir-6759, hsa-mir-6762, hsa-mir-6763, hsa-mir-6766, hsa-mir-6769a, hsa-mir-6770-1, hsa-mir-6770-3, hsa-mir-6775, hsa-mir-6776, hsa-mir-6777, hsa-mir-6780b, hsa-mir-6781, hsa-mir-6783, hsa-mir-6785, hsa-mir-6786, hsa-mir-6787, hsa-mir-6789, hsa-mir-6790, hsa-mir-6791, hsa-mir-6793, hsa-mir-6797, hsa-mir-6799, hsa-mir-6800,
hsa-mir-6801, hsa-mir-6802, hsa-mir-6803, hsa-mir-6804, hsa-mir-6805, hsa-mir-6806, hsa-mir-6807, hsa-mir-6812, hsa-mir-6815, hsa-mir-6816, hsa-mir-6817, hsa-mir-6818, hsa-mir-6819, hsa-mir-6820, hsa-mir-6822, hsa-mir-6823, hsa-mir-6825, hsa-mir-6826, hsa-mir-6827, hsa-mir-6831, hsa-mir-6832, hsa-mir-6833, hsa-mir-6834, hsa-mir-6835, hsa-mir-6839,
hsa-mir-6840, hsa-mir-6844, hsa-mir-6846, hsa-mir-6847, hsa-mir-6848, hsa-mir-6849, hsa-mir-6850, hsa-mir-6851, hsa-mir-6854, hsa-mir-6855, hsa-mir-6856, hsa-mir-6857, hsa-mir-6859-1, hsa-mir-6859-3, hsa-mir-6862-1, hsa-mir-6862-2, hsa-mir-6866, hsa-mir-6873, hsa-mir-6874, hsa-mir-6875, hsa-mir-6878, hsa-mir-6882, hsa-mir-6883, hsa-mir-6884, hsa-mir-6885,
hsa-mir-6886, hsa-mir-6889, hsa-mir-6892, hsa-mir-6893, hsa-mir-6894, hsa-mir-6895, hsa-mir-7-1, hsa-mir-7106, hsa-mir-7108, hsa-mir-7109, hsa-mir-7110, hsa-mir-7111, hsa-mir-7114, hsa-mir-7161, hsa-mir-744, hsa-mir-761, hsa-mir-762, hsa-mir-766, hsa-mir-769, hsa-mir-7705, hsa-mir-7843, hsa-mir-7851, hsa-mir-7854, hsa-mir-7855, hsa-mir-7856,
hsa-mir-7974, hsa-mir-7976, hsa-mir-8055, hsa-mir-8064, hsa-mir-8072, hsa-mir-8075, hsa-mir-8077, hsa-mir-8086, hsa-mir-877, hsa-mir-922, hsa-mir-92a-1, hsa-mir-93, hsa-mir-933, hsa-mir-937, hsa-mir-939, hsa-mir-940, hsa-mir-942, hsa-mir-943, hsa-mir-95
